# CRX (cone-rod homeobox)

Organism: Homo sapiens
Source: ChEA3 tissue library, circulatory
Content: genes co-expressed with the factor in samples of this tissue

Co-expressed genes (300):
RP11-362F19.2 CYP4F3 MRLN RPL7P41 BNIPL NLRP8 SEZ6 CLEC3A FGF8 AC005086.2 RADIL ZSCAN4 HNRNPCP1 ANKRD22 DUXAP7 TEDDM1 BAG4 ZC3H11B EYA1 RP11-628J14.1 RP11-835E18.4 PSPN SERPINB10 RIOX1 PAX9
MINAR2 RUNDC3A SLC15A1 SCN2B RND2 FABP5P3 CPEB1 OR7E59P PMCHL2 OR13I1P TTPA RP11-613H2.2 RP11-694O4.1 ALPP PAX1 FRG2B CTD-2651B20.4 LILRA5 SLC22A11 RP11-11M20.2 GOLGA6L1 VIM2P HSFY1 RP11-146F11.2 ABCC13
MTND5P21 TPM4P1 RP11-207F8.1 YY1P1 RPL7AP64 PIGFP1 SLC7A10 PPP1R14D PPATP1 NLRP11 SIGLEC11 RP11-290P14.2 CEACAM8 TPT1P2 GABRB2 TNFRSF17 GDI2P1 SNTG2 RP11-64C12.3 RP3-399J4.4 RTP1 RNFT1P2 RP11-574M7.2 HMGN1P35 CTD-2501B8.1
RPL5P6 GARIN2 DPP6 NABP1 BCORP1 MYADML RP11-334A14.2 ACTL11P RP11-777F6.3 RD3 EFCAB11 MS4A10 RSPH14 CALN1 CTD-2299E8.1 MARVELD3 CTD-2372A4.1 C1orf167 SIAH3 LCMT2 RP11-484L7.1 SENP5 CTD-2349B8.1 AC093698.1 PBOV1
CICP27 LDLRAD1 SOX11 ATP8A2 OPRK1 ADAM29 KIAA1210 XPOTP1 ATF4P4 SLC47A2 NPM1P26 AARS1P1 ABC12-47043100G14.2 ABHD17AP7 AC003958.6 AC004062.2 AC004866.1 AC005040.3 AC005042.1 AC005176.1 AC005176.3 AC005178.1 AC005626.3 AC005741.2 AC005777.3
AC005794.1 AC006070.12 AC006133.7 AC006328.1 AC006328.9 AC006335.10 AC006390.4 AC006499.9 AC007115.3 AC007322.1 AC007322.3 AC007322.5 AC007742.3 AC007967.2 AC007967.4 AC008622.1 AC008641.1 AC008984.7 AC009161.1 LINC03052 AC009237.6 AC009477.7 AC009480.4 AC009491.1 AC009892.2
AC009947.5 AC009969.1 AC010086.5 AC010141.1 AC010141.6 AC010141.8 AC010154.2 AC010518.2 AC010518.3 AC011233.2 AC011380.1 AC012005.2 AC012075.1 AC012363.1 AC013410.2 AC013442.1 AC015818.6 AC016734.1 AC018696.4 AC018880.1 AC018902.1 AC019185.3 AC022210.1 AC023274.4 AC023274.6
AC024082.3 AC026449.1 AC027124.2 AC027124.3 AC053503.2 AC055866.1 AC062016.3 AC063956.1 AC063956.2 AC068287.1 AC069499.1 AC073130.2 AC073464.6 AC078974.2 AC087499.8 AC087651.1 AC090955.5 AC091069.1 AC091304.1 AC092170.1 AC092601.1 AC092628.3 AC097463.2 AC097499.2 AC098784.1
AC103563.3 AC103563.6 AC104581.1 AC105009.1 AC106901.1 AC112719.1 AC114755.2 AC126407.1 AC127391.3 AC133104.2 AC136616.3 AC137675.1 AC138623.1 AC171558.2 ADAM20P3 AF196972.10 AF228730.5 AF238380.8 AGPAT5P1 AL031601.4 AL049872.1 AL135842.1 AL138751.1 AL158839.1 AL162426.1
AL356135.1 AL591704.7 AL645922.1 AP000244.11 AP000350.8 AP000567.27 AP000648.3 AP000705.6 AP000859.4 AP001506.1 AP001888.1 AP006294.2 AP1B1P2 APOOP3 ARAFP1 ARAFP2 ARAFP3 ARL2BPP7 ARL2BPP8 ARL5AP1 ATP5MC1P8 ATP6V0E1P4 B3GNT2P1 BCRP9 BNIP3P31
BOD1P2 BOLA3P1 BPY2DP BRD9P1 BRK1P2 BRWD1P1 BRWD1P2 BTBD7P2 BTG4P1 BUB1P1 C1QL1P1 CDRT15P5 C2orf69P4 CALML5 CDY12P CDY13P CDY14P CDY15P CDY17P CDY19P CDY1B CDY23P CDY2B CDY5P CDY8P
CDY9P CEND1P1 CFTRP3 CH17-132F21.4 CH17-184J24.2 CH17-184J24.3 CH17-184J24.4 CH17-184J24.5 CH17-212P11.6 CH17-212P11.8 CH17-220P3.1 CH17-220P3.2 CH17-220P3.3 CH17-223I5.1 CH17-223I5.10 CH17-223I5.7 CH17-333M13.2 CH17-60O17.6 CHEK2P3 CHEK2P4 CLUHP2 COX6CP8 CR753845.1 CR759815.1 CR847794.1
